Viral_Delpuech02_30genes
Homo sapiens, GeneSigDB

Table 2 Genes down-regulated in HCCs (Hepatocellular carcinomas) tumour tissues

Tissue: Viral
Study organism: Human
Platform: RT-PCR
Source paper: PMID 11973655, Table2b1

Genes (26):
A2M AOX1 BHMT BTG2 CDKN1A DCN EGR1 FCGRT HABP2 HBA1 HLA-DQB1 IFITM1 IGFBP3 IGFBP4 IGHM KLF10 KLF6 LRPAP1 MT3 MTHFD1 MX1 NR0B2 PLG RHOB TIMP1
UGP2
